Organism: Xenopus laevis
Source: Alliance of Genome Resources disease annotations
Evidence codes: IEA electronic annotation

Associated genes (3):
- tbc1d24.L (TBC1 domain family member 24 L homeolog): implicated via orthology, IEA based on TBC1D24 (Hsa)
- tbc1d24.2.L (TBC1 domain family, member 24, gene 2 L homeolog): implicated via orthology, IEA based on TBC1D24 (Hsa)
- tbc1d24.2.S (TBC1 domain family, member 24, gene 2 S homeolog): implicated via orthology, IEA based on TBC1D24 (Hsa)

Disease: autosomal dominant nonsyndromic deafness 65
An autosomal dominant nonsyndromic deafness that has material basis in mutation in the TBC1D24 gene on chromosome 16p13.
Identifier: DOID:0110586
Synonyms: AUTOSOMAL DOMINANT NONSYNDROMIC HEARING LOSS 65
Parent terms: is a autosomal dominant nonsyndromic deafness; is a Deafness
